# Natural killer cell, Liver, Cholangiocarcinoma

Organism: Homo sapiens
Source: CellMarker 2.0
Tissue: Liver
Condition: Cholangiocarcinoma

Marker genes (1):
- CD7 (CD7 molecule): experiment (PMID 35219893)

Cell Ontology: CL:0000623
Papers: Single-cell Transcriptomic Architecture Unraveling the Complexity of Tumor Heterogeneity in Distal Cholangiocarcinoma. Cellular and molecular gastroenterology and hepatology 2022 (PMID 35219893)
